# negative regulation of guanylate cyclase activity

Organism: Homo sapiens
Source: Gene Ontology annotations
Aspect: biological process
Evidence codes: IMP mutant phenotype

Any process that stops, prevents, or reduces the frequency, rate or extent of guanylate cyclase activity.

Genes annotated directly (1):
- RD3 (RD3 regulator of GUCY2D): involved in, IMP PMID:21928830; IMP PMID:30559291

Identifier: GO:0031283
Synonyms: down regulation of guanylate cyclase activity; down-regulation of guanylate cyclase activity; downregulation of guanylate cyclase activity
Parent terms: is a negative regulation of catalytic activity; is a negative regulation of purine nucleotide biosynthetic process
